endosome organization (GO:0007032)
Drosophila melanogaster, FlyEnrichr library GO Biological Process 2018

Set type: genes annotated to a Gene Ontology biological process

Genes (16):
car, ClC-c, dop, dor, Hs3st-B, IPIP, l(2)gd1, Pi4KIIalpha, ref(2)P, rush, Strip, SWIP, Synj, Vha68-2, Vps11, Vps24
